Phenotype: abolished RNA polymerase II carboxy-terminal domain kinase activity
Species: Schizosaccharomyces pombe
Database: PomBase single-locus phenotype annotations
Description: A molecular function phenotype in which RNA polymerase II carboxy-terminal domain kinase activity is absent.
Identifier: FYPO:0005089
Synonyms: RNA polymerase II carboxy-terminal domain kinase activity abolished
Parent terms: is a abolished catalytic activity; is a abnormal protein kinase activity

Genes whose perturbation gives this phenotype (1):
- mcs6 (transcription factor TFIIH associated cyclin-dependent protein kinase Mcs6): mcs6-K40R,K41R (amino_acid_mutation, Not assayed or wild type, Enzyme assay data) PMID:15829570
